Gene class: Fertilization
Species: Homo sapiens
Database: Human Protein Atlas

Genes (49):
ACTL7A, ACTL9, ASTL, BSPH1, CCDC136, CCDC87, CD46, CD9, DEFB126, ELSPBP1, FCRL3, FCRL5, FETUB, FIMP1, GLIPR1L1, HVCN1, HYAL3, IRAG2, IZUMO1, IZUMO1R, LCN6, LHFPL2, LYZL4, LYZL6, MFGE8,
NPM2, OR1D2, OVGP1, PARK7, PLCZ1, PRND, PRSS37, RNASE10, SERPINA5, SLC9B1, SMCP, SOFU1, SPACA6, SPACA7, SPAG1, SPAG8, TEX46, TMEM95, TMPRSS12, WDR54, ZP1, ZP2, ZP3, ZP4
